# Abnormality of the plantar skin of foot

Organism: Homo sapiens
Source: Human Phenotype Ontology gene annotations

An abnormality of the plantar part of foot, that is of the soles of the feet.

Genes with this phenotype in their diseases (2):
- CYP27A1 (cytochrome P450 family 27 subfamily A member 1): Cerebrotendinous xanthomatosis (ORPHA:909, frequent)
- TBL1XR1 (TBL1X/Y related 1): Pierpont syndrome (ORPHA:487825, frequent)

Further genes annotated to more specific terms (166):
AAAS, AAGAB, ABCA12, ABCC9, ACD, AIP, AKT1, ALOX12B, ALOXE3, ANAPC1, AP1B1, AQP5, ASPRV1, ASXL1, ATP2A2, ATP6V0A2, ATP6V1B2, B4GALT7, BORCS8, BRAF, C1R, CARD14, CAST, CCDC91, CD28,
CD4, CDSN, CERS3, CFTR, COG6, COL14A1, COL17A1, COL7A1, CREBBP, CSTA, CTC1, CTLA4, CTSB, CTSC, CYP4F22, DKC1, DSC2, DSG1, DSP, ENPP1, EP300, ERCC6, FBXO11, FERMT1, FGFR2,
FGFR3, FIG4, GJA1, GJB2, GJB3, GJB4, GJB6, GMPPA, GPR101, GRHL2, HNRNPK, HPGD, HRAS, ITGB4, IVNS1ABP, JUP, KANK2, KCNH1, KCNJ8, KCNN3, KDSR, KLHL24, KLK11, KRAS, KRT1,
KRT10, KRT14, KRT16, KRT17, KRT2, KRT5, KRT6A, KRT6B, KRT6C, KRT83, KRT9, LAMA3, LAMB3, LAMC2, LIG4, LIPN, LORICRIN, LRP1, LSS, LZTR1, MAP2K1, MAP2K2, MBTPS2, MCOLN1, MMP1,
MRAS, MT-TS1, MTOR, MTX2, NECTIN1, NHP2, NIPAL4, NLRP1, NOP10, NPM1, PARN, PDGFRB, PEPD, PERP, PIGL, PIGN, PIGQ, PIK3CA, PKP1, PLAA, PLEC, PLOD1, PNPLA1, POMP, PORCN,
PRKD1, PTCH1, PTCH2, PTEN, RECQL4, RHBDF2, RIT1, RNU2-2, RSPO1, RTEL1, SASH1, SAT1, SDR9C7, SERPINB7, SLCO2A1, SLURP1, SMARCAD1, SNAP29, SOX18, SPINK5, SRD5A3, STS, SUFU, SULT2B1, TAT,
TERC, TERT, TGM1, TINF2, TNFRSF1B, TP63, TRAPPC11, TRPM4, TRPV3, TYMS, USB1, VPS33B, WNT10A, WRAP53, WRN, ZNF469

Identifier: HP:0100872
Synonyms: Minor feet anomalies
Parent terms: is a Abnormal foot morphology; is a Regional abnormality of skin
Child terms with annotated genes: Deep plantar creases (22); Hypertrophy of skin of soles (1); Palmoplantar hyperhidrosis (14); Palmoplantar blistering (11); Palmoplantar cutis gyrata (2); Palmoplantar cutis laxa (9); Plantar hyperkeratosis (125); Multiple plantar creases (5); Plantar pits (4); Palmoplantar peeling (2); Plantar warts (3); Plantar telangiectasia (1)
